Philantomba maxwellii: curated Gene Ontology annotations
Source: UniProt-GOA
Evidence codes: ISS sequence or structural similarity

mitochondrial inner membrane (cellular component, GO:0005743)
- MT-CYB (Cytochrome b): located in, ISS
